Morphogenesis of an Epithelium (GO:0002009)
Homo sapiens, Enrichr library GO Biological Process 2026

Set type: genes annotated to a Gene Ontology biological process
Resource: http://www.geneontology.org/

Genes (56):
KRT23, WNT10A, AIRE, FGFR2, FLG2, KDF1, KRT19, PALS1, KRT39, KRT34, PRKX, TIMELESS, KRT33A, GREB1, LHX1, KRT6A, KRT13, KRT40, GREB1L, KRT35, DAG1, KRT10, KRT15, NHERF1, KRT12,
KRT38, ARHGAP12, KRT27, KRT37, KRT24, KRT32, SOX10, ACTG1, RIPK4, KRT28, KRT17, LOC100653049, KRT20, KRT33B, KDM2B, TBX18, LIN7C, VCL, KLK14, KRT25, KRT14, IFT54, KRT16, KRT31, SOX8,
SOX9, NPHP3, KRT26, KRT9, ACTB, KRT36
